Disease: Ethylmalonic encephalopathy
Species: Homo sapiens
Database: Orphanet rare diseases and associated genes
Description: A rare, early-onset, progressive neurologic disease characterized by elevated excretion of ethylmalonic acid (EMA) with recurrent petechiae, orthostatic acrocyanosis and chronic diarrhea associated with neurodevelopmental delay, psychomotor regression and hypotonia with brain magnetic resonance imaging (MRI) abnormalities.
Identifier: ORPHA:51188
Parent terms: is a Unspecified mitochondrial disorder; is a Rare syndromic intellectual disability without multiple congenital anomalies/dysmorphic syndrome

Associated genes (1):
- ETHE1 (ETHE1 persulfide dioxygenase): disease-causing germline mutation(s), PMID:18593870
